Cell type: Cancer stem cell, Thyroid, Papillary Thyroid Carcinoma
Species: Homo sapiens
Database: CellMarker 2.0
Papers: Prognostic value of putative cancer stem cell markers (CD24, CD44, CD133, and ALDH1) in human papillary thyroid carcinoma. Pathology, research and practice 2017 (PMID 28687160)
Tissue: Thyroid
Condition: Papillary Thyroid Carcinoma

Marker genes (4):
- ALDH1A1 (aldehyde dehydrogenase 1 family member A1): reported as ALDH1; experiment (PMID 28687160)
- CD24 (CD24 molecule): experiment (PMID 28687160)
- CD44 (CD44 molecule (IN blood group)): experiment (PMID 28687160)
- PROM1 (prominin 1): reported as CD133; experiment (PMID 28687160)
